# PD129548

Organism: Homo sapiens
Source: Probes & Drugs

Targets (4):
- CTSS (cathepsin S): biochemical pActivity 6.29
- CTSK (cathepsin K): biochemical pActivity 6.58
- CTSL (cathepsin L): biochemical pActivity 6.77
- CTSB (cathepsin B): biochemical pActivity 4.21
